Gene set: PMC4443741 F4
Species: Homo sapiens
Database: Enrichr library PFOCR Pathways 2023
Study: PMC4443741
Set type: genes read from a pathway figure of a published paper
Resource: https://pfocr.wikipathways.org/

Genes (12):
BAD CD44 CDC37 EGF ERBB4 GRB2 HAS1 HAS2 HAS3 HGF HYAL2 MMP7
